# Zbtb20 (zinc finger and BTB domain containing 20)

Organism: Mus musculus
Source: TFLink, small-scale evidence

Targets (1):
- Sox9 (SRY (sex determining region Y)-box 9): inferred by curator [TRRUST]; PMID 29087512, 25564625
